microRNA set: RGS4
Species: Homo sapiens
Database: miEAA, miRTarBase mature

microRNAs (5):
- hsa-miR-223-5p
- hsa-miR-342-3p
- hsa-miR-124-3p
- hsa-miR-6867-5p
- hsa-miR-574-5p
